# GLI1 (GLI family zinc finger 1)

Organism: Homo sapiens
Source: ChEA3 tissue library, endocrine glands
Content: genes co-expressed with the factor in samples of this tissue

Co-expressed genes (300):
THPO, XPNPEP2, ZFP91-CNTF, THRAP3P1, DBX2, ALDH3A1, MMP27, SPATA9, TNNT1, RP11-296A16.1, CATSPER3, RP3-369A17.6, RP5-874C20.8, CTD-2026G22.1, CYP3A7-CYP3A51P, SH2D4B, YBX3, HS3ST6, MYL2, TNNT3, SLN, CTC-260E6.2, RASL10A, THSD7B, TSKS,
WDR38, TRDN, SBK3, PROC, AURKC, TNNI2, ASGR2, TAC1, CANX, C1orf87, LARP4P, CTD-2027I19.2, CFAP61, AMPD1, SLC5A11, ART5, CES1P1, RP11-169K16.8, OPN4, JAKMIP1, TTLL10, SPMIP6, FLNC, DHRS7C, ASIP,
HNRNPDL, IL18RAP, PMF1-BGLAP, RP11-443P15.2, AC002310.11, C9orf43, RGS7, ARPC4-TTLL3, TMEM151A, RAP1A, UNC45B, VIP, CRHR2, STYK1, LOC102724594, ACTN2, MYH15, NT5C3AP1, TMEM59, SMTNL1, MAP7D1, ODAM, KCNE2, RPS16, RP11-578F21.6,
TNNI1, ANGPTL8, TULP2, VIT, SPEF1, CAVIN4, ANKDD1B, CSDE1, KCNH8, EBF3, GOLGA8K, MTMR14, SEL1L2, MAT2B, CUTC, SELENOV, SPINK5, APOBEC3H, FUBP3, ASB14, SLC26A9, SERPINF2, TRIM63, AC002985.3, RIBC1,
RASGEF1C, MYF6, SH2D2A, LARP7, ZKSCAN8P1, CCDC47, CNTN3, HSPA4, RP1-130H16.18, CRYZ, PPP1R36, NPAS1, AIMP1, NRG3, KRABD1, ALKBH2, MYOZ1, ZNF30, THRAP3, BAG3, KIAA1755, NSMCE4A, EGF, ELAVL4, GLRA4,
GDF10, CACNG6, PARD6A, BBOX1, MBD2, SLC6A12, WEE2, TBX22, RP11-548K23.11, ERC2, EIF1, ATP6V0C, MIOS, GOLGA8VP, BFSP1, IRX6, CES1, TAS2R14, RBM34, CTNNAL1, RBM11, NRAP, KEAP1, ZHX1-C8orf76, RAD21L1,
PRAP1, ZNF622, ABLIM2, KRI1, IL15RA, COP1, ENO3, DCAF6, MAGOH, LGI4, FBXL5, GAL3ST1, PPP1R3F, GLIS1, RNF25, FIP1L1, REM1, BMX, SLC2A9, DTX2P1, ZFP2, C10orf90, GSTM1, DNAI1, ARPP21,
FHL1, RAD23A, CASC3, SECTM1, MMP17, UPF2, LRRFIP2, DDX23, GABRA5, DNAJA2, DSCAML1, XIRP2, VTI1BP1, LEP, HAAO, HNRNPUL2-BSCL2, MYRIP, PCDH19, SHD, RNF112, TRPM5, SLC26A5, PES1, MORN1, TTC13,
NCAPH2, USH1C, PHOSPHO2, RRP36, GORASP2, AKAP8, RSPH1, ILKAP, RPL28, AMD1P3, CFAP46, INMT-MINDY4, PRRG2, P2RX5, ING4, NUPR1, DYNC1I1, NSMCE1, CHRND, RBAK-RBAKDN, HYI, TRA2A, HOXD3, AC008074.1, IFT54,
PRPH, STX19, CASQ1, RP11-343C2.11, KLRG2, TOR1AIP1, SPA17, CLEC5A, CCDC192, CHURC1-FNTB, ZDHHC1, TMEM176B, TDRD10, PCGF1, TMEM171, LXN, SLC4A1AP, KCNQ4, CIROZ, MSL3, ALG1L1P, NUBP1, ZMAT2, GLOD5, MSANTD3-TMEFF1,
PTPRA, DIRC3, INTS10, PEX14, CTD-2583A14.10, TMEM87A, RMP64, MAST2, MBIP, VIPR1, RAPGEFL1, CPQ, RTN2, CARMIL3, CCDC9, ZNF653, CD1D, EFNA3, NAE1, BIVM-ERCC5, SYT13, GOLGA5, CBLC, GSTP1, PDE1A,
CAST, HSPA12B, TECTA, SLC6A13, GCK, C8G, RP11-793H13.10, SF3B2, SSRP1, WASHC3, PFN4, SELENOS, TREH, HFM1, CMTR1, MYO7B, ZFP69, MYO3A, CTNNBL1, ZBTB49, HDDC2, ZFYVE21, PRIMPOL, ZNF572, CAP2
